Gene list: NADE
Species: Escherichia coli K-12
Database: Enrichr library PPI Hub Proteins
Set type: proteins that physically interact with the named protein or belong to its complex
Resource: http://amp.pharm.mssm.edu/X2K

Genes (503):
mrp, thiL, accC, acnA, acs, ftnB, ADE, adhE, alkA, allB, allC, allD, amiA, anmK, fldB, appY, araB, araF, ybcF, argF, arnA, aroA, aroE, aroG, aroH,
arsC, artP, asnB, asnS, aspA, aspC, aspS, astA, purH, atoC, baeR, betI, nadE, bglA, bioA, bioB, bioF, btuE, rsmC, hcaD, cbpA, cbrC, cheA, cheB, cheW,
cheY, clpB, clpS, clpX, cmoB, CORC, cspC, cspI, cusR, cutA, cmk, cynT, cysE, cysG, cysK, cysM, cysS, dapA, dapE, ddlA, ddpD, deoC, nrdR, dinD, dmsB,
dnaA, dsbC, dsdA, eno, entB, entC, entE, eutC, eutD, hemA, fabH, fadB, cca, fdhD, fdhE, fdoG, fepB, fepC, fixA, fixX, flgB, flgE, flgF, flgG, flhD,
fliC, fliG, fliJ, fliK, fliS, tcyJ, flxA, fnr, folC, folD, fpr, frc, frlD, cra, frwB, fre, fucO, fumA, fur, fusA, gabT, galE, galF, galM, galT,
garL, gatD, gatR, gcvP, glcD, glf, glk, glnB, glnD, glpD, glpX, gltA, gpsA, gnd, icd, gph, gpmA, gpmM, greA, greB, glxR, groL, groS, grpE, grxA,
grxD, gshB, gsk, gss, guaA, gudD, cspB, hchA, hemF, hinT, holB, hsdM, hupB, hyaE, hyaF, hybC, hybO, hyi, infA, ihfA, hmp, iraP, katG, kbaY, kdsB,
kduI, dld, ldhA, leuA, lipA, argI, lon, lptC, lpxA, lrp, lsrG, lsrK, ltaE, lysS, maeB, cpsG, manA, fabD, melA, menB, menC, menE, menF, metB, metK,
mglB, mhpB, mhpD, mhpF, minE, mliC, codA, mmuM, mnmA, moaA, moaC, moaD, moaE, moeA, moeB, mtfA, murA, murE, murR, nadA, nagA, nagB, nagK, agaS, nanA,
narH, narW, nei, iscS, nfuA, nhoA, nlpA, bamC, nohD, norV, nrdD, nrdH, nrfB, nrfG, nudB, nudG, can, nusB, bcp, oppF, osmF, otsB, oxc, paaB, panC,
panE, pdxB, pepP, pepT, pflA, pflB, mtn, PGLD, pgm, phoB, phoP, pncB, poxB, ppx, pptA, prfA, prmA, prpC, proC, prpB, prpD, PSEF, psuG, psuK, pta,
ptrA, ptsI, purB, purD, purE, purK, purT, puuB, pykF, pyrC, pyrE, pyrG, qorB, queA, racR, recA, rbfA, rbsB, RDXA, recG, relB, gor, rfaH, rfbB, rhlE,
rhmD, ribD, ribF, rihA, rihB, rimO, rlmL, rlmN, rluF, RMLA1, rnb, dinG, rnk, rplK, rplS, rpmA, rpmC, rpoD, rpoN, rpsO, rpsP, rlmC, rutA, rutC, ruvA,
sbcD, sbp, sdhA, pgl, selA, selD, serB, serC, glyA, cmoM, speA, speB, speF, SPR, ssuD, sufA, sufE, suhB, serU, talA, clpA, tdh, yhfS, tesB, tgt,
thrS, tig, tldD, aes, holE, trpA, treC, murF, trpB, trpC, trpE, trpS, trxB, tusA, thiF, tyrS, ubiF, edd, uidA, ung, uspF, uup, uxaB, uxaC, uxuA,
uxuB, wbbJ, wcaA, xapA, xisE, zapD, yafP, paoA, yahD, yahE, yahG, yahI, yahJ, yahK, yaiA, yaiL, yajO, ybaB, ybaK, ybbA, ybcO, entH, ybdD, hcxA, ybdK,
ybdL, ybdM, ybeD, ybeL, pxpA, ybhK, clsB, ybiA, ybiI, csdA, yccJ, efeO, ycdX, ycfH, ycgL, ycgR, ychO, yciA, yciE, yciG, yciI, yciN, yciT, ycjW, ydaE,
ydaS, ydaY, yddE, ydfG, ydfX, ydfZ, ydhQ, ydhS, fumD, ydiE, ydiS, ydjJ, yeaD, yeaE, yeaG, yeaK, yeaO, yeaR, yebC, yebG, yecF, yecH, yecJ, yedF, yedK,
yedN, yedP, cbeA, cbtA, yegL, yegS, yegU, yegV, yeiG, yejG, yfcL, yfcU, yfdE, alaC, yfeX, yfgD, glrR, yfhL, YGAD, casB, csdE, scpC, ygfZ, hemW, ygiF,
ygiN, yhbY, yhcA, yhcC, yhcO, yheU, yhiN, rlmJ, yihT, yihU, yiiS, yjaA, yjbJ, yjcF, tsaE, yjgR, ettA, allE, ymjA, ynaK, yobA, yobB, yohF, ypdE, yqjG,
yraN, ibaG, yrhB
